Gene list: I-kappaB phosphorylation
Species: Homo sapiens
Database: Harmonizome dataset GO Biological Process Annotations 2023
Description: The process of introducing a phosphate group into an inhibitor of kappa B (I-kappaB) protein. Phosphorylation of I-kappaB targets I-kappaB for ubiquitination and proteasomal degradation, thus releasing bound NF-kappaB dimers, which can translocate to the nucleus to bind DNA and regulate transcription. (Gene Ontology, GO_0007252)
Link: http://amigo.geneontology.org/amigo/term/GO_0007252
Set type: biological process
Association: gene-biological process associations from curated gene annotations
Measurement: association by literature curation

Genes (10):
- CHUK (component of inhibitor of nuclear factor kappa B kinase complex)
- TLR4 (toll like receptor 4)
- TLR3 (toll like receptor 3)
- TLR7 (toll like receptor 7)
- PRDX4 (peroxiredoxin 4)
- MAP3K7 (mitogen-activated protein kinase kinase kinase 7)
- TLR9 (toll like receptor 9)
- TLR2 (toll like receptor 2)
- DAB2IP (DAB2 interacting protein)
- ERC1 (ELKS/RAB6-interacting/CAST family member 1)
